Relations of Homo sapiens PLOD2 in MSigDB transcription factor motif sets, through Pathway Commons

PLOD2 has its expression controlled by LEF1; TCF3.